GO term: cellular response to fructose stimulus
Species: Arabidopsis thaliana
Database: Gene Ontology annotations
Description: Any process that results in a change in state or activity of a cell (in terms of movement, secretion, enzyme production, gene expression, etc.) as a result of a fructose stimulus.
Identifier: GO:0071332
Parent terms: is a response to fructose; is a cellular response to hexose stimulus
Aspect: biological process
Evidence codes: IEA electronic annotation; IEP expression pattern

Genes annotated directly (2):
- SBE2.1 (starch branching enzyme 2.1): involved in, IEP; IEA
- SBE2.2 (starch branching enzyme 2.2): involved in, IEP; IEA
